Relations of Homo sapiens PHF21A in MSigDB transcription factor motif sets, through Pathway Commons

PHF21A has its expression controlled by AHR; AR; ATP12A; CDC5L; CDX2; CEBPA; CEBPB; CREB1; DDIT3; E2F1; FOXA2; FOXO1; FOXO3; FOXO4; FOXQ1; GATA1; GATA4; HNF1A; HNF4A; HOXA5; IRF1; KAT2B; LEF1; MAZ; MYOD1.
PHF21A has its expression controlled by NFE2L1; NR3C1; PAX4; PBX1; PITX2; POU3F1; RUNX1; SOX5; SP1; SRY; STAT4; STAT5A; VDR; ZHX2; ZNF384.